# TG(22:4(7Z,10Z,13Z,16Z)/20:4(8Z,11Z,14Z,17Z)/22:4(7Z,10Z,13Z,16Z))

Organism: Homo sapiens
Source: Harmonizome dataset HMDB Metabolites of Enzymes
Set type: metabolite
Association: protein-metabolite associations by manual literature curation
Measurement: association by literature curation

Genes (34):
LIPA, CPT1A, DGAT2, LIPF, PNLIPRP2, DGAT1, APOC3, P4HB, MOGAT2, CES1, APOE, LIPC, PNPLA3, LIPE, CETP, APOA4, PNLIPRP1, LIPG, PLB1, APOB, MTTP, CPT2, MOGAT1, LPL, APOA1,
MGLL, PNPLA4, CD36, PNLIP, CEL, SLC27A1, APOA5, MOGAT3, CPT1B

Link: http://www.hmdb.ca/metabolites/HMDB54865
